# abnormality of binocular vision

Organism: Homo sapiens
Source: Harmonizome dataset HPO Gene-Disease Associations
Set type: phenotype
Association: gene-phenotype associations by mapping disease genes to disease phenotypes
Measurement: association by data aggregation

An abnormality of binocular vision, that is of the ability to synthesize the visual inputs from both eyes to a single image with perception of depth. (Human Phenotype Ontology, HP_0011514)

Genes (10):
PTPN22, SLC2A1, ATXN3, SERPINI1, TGFB1, TPP1, CACNA1A, ATP1A2, MAPT, PRNP

Link: http://compbio.charite.de/hpoweb/showterm?id=HP:0011514
